membrane assembly
Mus musculus, Gene Ontology annotations

The aggregation, arrangement and bonding together of a set of components to form a membrane.

Identifier: GO:0071709
Parent terms: is a cellular component assembly; is a membrane organization; part of membrane biogenesis
Child terms with annotated genes: membrane raft assembly (14); nuclear membrane reassembly (20); postsynaptic membrane assembly (9); presynaptic membrane assembly (9); cornified envelope assembly (8)
Aspect: biological process
Evidence codes: IBA biological aspect of ancestor; IEA electronic annotation; ISO sequence orthology; ISS sequence or structural similarity

Genes annotated directly (7):
- Nlgn3 (neuroligin 3): involved in, IEA
- Nlgn2 (neuroligin 2): involved in, IEA
- Tlcd2 (TLC domain containing 2): involved in, IBA; IEA; ISO
- Tlcd1 (TLC domain containing 1): involved in, IBA; IEA; ISO
- Nlgn1 (neuroligin 1): involved in, IEA
- Sptbn1 (spectrin beta, non-erythrocytic 1): involved in, IEA; ISO
- Ank3 (ankyrin 3, epithelial): involved in, ISS; ISO

Further genes annotated to more specific terms (52):
Ankle2 Anxa2 Banf1 Brox Casp14 Cav1 Cav2 Cav3 Cdh2 Chmp1a Chmp1b Chmp2a Chmp2b Chmp3 Chmp4b Chmp4c Chmp5 Chmp6 Chmp7 Clec2i Col6a1 Dmkn Emp2 Ephb2 Flot1
Hdac3 Il1rapl1 Ilk Iqgap1 Lemd2 Lemd3 Lrch4 Lrp4 Mafb Magi2 Nlgn4l Nrxn1 Nrxn2 Pacsin2 Psap Pten Ptprd Reep3 Reep4 Rftn1 S100a10 Spast Stx2 Stx4a Ugcg
Vps4a Vps4b
